Organism: Homo sapiens
Source: Enrichr library Jensen TISSUES
Set type: genes or proteins expressed in a tissue or cell type
Resource: http://tissues.jensenlab.org/

Genes (12):
- SMOX (spermine oxidase)
- RNF144B (ring finger protein 144B)
- CPA1 (carboxypeptidase A1)
- MVD (mevalonate diphosphate decarboxylase)
- SUGP1 (SURP and G-patch domain containing 1)
- TPSAB1 (tryptase alpha/beta 1)
- GRPEL1 (GrpE like 1, mitochondrial)
- COQ8B (coenzyme Q8B)
- CD2BP2 (CD2 cytoplasmic tail binding protein 2)
- HVCN1 (hydrogen voltage gated channel 1)
- SNORD82 (small nucleolar RNA, C/D box 82)
- PAICS (phosphoribosylaminoimidazole carboxylase and phosphoribosylaminoimidazolesuccinocarboxamide synthase)

Gene set: Dried_cell
